Set: Primary somatosensory area, mouth
Species: Mus musculus (genes given as human orthologs)
Database: Harmonizome dataset Allen Brain Atlas Adult Mouse Brain Tissue Gene Expression Profiles
Set type: tissue
Association: gene-tissue associations by differential expression of gene across tissues
Measurement: gene expression by in situ hybridization

High expression (504):
NEXN, LY6E, RTN4, VPS8, SMC4, DTWD1, CAB39, SPIRE1, LRRC57, NANOS2, SLC30A7, TTC7A, FYRD1, PUDP, SRR, BRSK2, BRSK1, CEP20, ZNF226, AP4S1, MDH1, RPF2, ATP6V1G2, ITPA, PEX11G,
COMMD4, PPFIA3, UTP25, DUSP3, CCNG1, TRMT61A, ABCD2, JDP2, PRELID2, GSC2, NETO2, G2E3, ZMAT5, ARL8B, SNAP25, MRPL48, YPEL3, SLC4A11, PIR, MYRIP, WSB2, ZNF382, DNM1L, OR11H6, TBC1D20,
FAM110D, EFHD2, QTMAN, NDFIP2, LNPK, STUB1, ADD1, ATP2B2, FGFR1OP2, METTL13, UNC50, PRKAG1, SMAP1, CLSPN, MAST3, PCNX2, USP43, PSMD8, ZBED3, EPOP, GRPR, UNC13A, DPP8, C10orf62, CCL21,
BUD13, GABRA1, GPR158, STK25, CACNB4, LRP11, MED10, TRPM6, PAK5, MBNL2, SNF8, TMEM42, BNIP3, FAT1, ADAD1, MTPN, CHRND, CTPS2, POLL, SDR42E1, KRT77, PIP5K1C, LAMB3, POP5, ALAS2,
BMP1, ADAMTS8, AFAP1L1, ACO1, EXT2, WDR12, TMEM14A, MAPK10, NQO1, MYOF, KATNAL1, PAF1, CCHCR1, BRINP1, EID2, ASPSCR1, GAPDH, SLITRK5, NAA16, MAT2B, CELA2A, AOPEP, CATSPERZ, WRNIP1, CACNB3,
CLEC7A, LARP1, AGMAT, CD47, STRBP, GBP5, ATP1A1, PROKR1, SLC25A23, POLR3C, RAB12, SPPL2C, KDM7A, CCNT1, KCNMB3, RTL1, LASP1, BRIP1, OR56A3, ARC, RAB7A, TYROBP, NAPA, PDE8B, ADRA1D,
FBXO22, MERTK, KCNB1, ZFAND4, TMEM215, KIAA1549L, C2orf69, ZNHIT2, GCC1, CIBAR1, KCNH5, PAK1, RAB6A, EIF3C, RETREG2, PDGFA, MYO18A, SORT1, MLLT3, CHMP7, UBE2G1, PPIF, HSD17B14, ADCY2, RAB1A,
DPPA5, MICAL1, TVP23B, DOK1, KCNH7, DCBLD2, GASK1B, LTB, RAD18, INSIG2, SOAT2, DRP2, RUFY4, CAV2, IPO7, CBX6, VMP1, DUSP29, CHIT1, LMTK2, RSPH6A, PEX16, KIAA0319, SLC25A44, MMADHC,
STAP1, BRD7, ADAP1, SUGCT, PCSK9, PHF24, LACTB, SNRPB2, DDX54, ENTPD5, HDDC3, RNF146, C12orf71, JAGN1, RIMBP2, PPP1R21, CDK6, ARHGAP32, SLC30A4, HMGCL, RMND1, DISC1, IRX6, POMK, C8G,
DLGAP3, NFATC4, STARD3, H2BC7, NEURL4, ADD2, PKDREJ, PIK3R5, EXTL1, JMJD4, PPP1R37, MARCHF6, DIS3L2, TRIM45, HS6ST3, COQ9, HPGDS, KRT24, ATG4C, CCNG2, FBXO48, HNRNPF, TWIST1, CZIB, RAD51,
SAMD4B, MEX3A, TMEM88, HR, CLPS, HAO2, DENND5B, TNFRSF8, IRGQ, R3HDM1, SYNPO2L, GSDMA, EPB42, FAT3, LRRC4C, PJA2, CNOT7, ADAM33, ARL15, GCA, NPHP4, LARS1, FNTB, NNMT, ARFGAP3,
TRIO, SMTNL1, PIP4K2A, EIF4G1, SLC10A2, ACTN4, TMEM132D, PPM1K, AGER, VPS54, PCDHB4, OPN1SW, ESPNL, FUT1, ARL5C, TLK1, FBH1, ADAM18, KLF10, APBA2, RORB, GIPR, SAPCD2, GGT6, RNF166,
PRICKLE2, KLK5, CCR9, DNASE2B, DNASE1L1, MNX1, CYP1A2, CCDC166, OR10P1, IER5L, CD3D, LKAAEAR1, UVRAG, KCNT2, PDC, SLPI, MELK, SNX12, SRPK2, LENG9, LPCAT4, PPIC, TRAK2, ZCCHC3, ZBTB45,
SELENOK, DOLPP1, BORCS6, BSND, CYRIB, FBXO27, PIP4K2C, HECW2, TSPYL1, KLHDC1, LOC101928220, DDX19A, MARK3, MTFR1L, MAP3K10, C9orf50, NPTX1, HACE1, RASSF3, MRPL40, ANKRD33B, PSRC1, SACK1G, RMND5B, HDAC4,
XTBD1, TSPAN5, CCKBR, SIDT1, KLC3, OTOS, ZNF317, AGA, PAICS, MEAF6, ZFYVE27, METTL3, NOTCH1, OXSM, CEP55, SLC16A3, MBNL3, NDRG3, HERC3, PSMD2, EIF4G3, GPATCH1, DSN1, GAS2L3, FANCG,
AMD1, PRPF19, DPY19L1, PAOX, ZNF239, NTM, TTLL11, GNG10, BET1L, ST14, MDGA1, TSEN34, SEC13, GRIN2A, ARPP19, HIPK3, FBXO42, TMEM86A, ZNF777, CREB3L4, MOB1A, STARD8, GLYCTK, FGL1, GAPDHS,
HOXB2, ABL1, KALRN, RBKS, SPATA31F1, ZNF697, GPR162, TMEM98, IFRD1, ANAPC16, OPCML, DPY30, PHRF1, ERICH6, XPO5, DUT, TNFAIP6, EGLN1, PDZK1IP1, RPAP3, RAD52, NPAT, SORL1, BCL7C, RNF214,
FPGT, PRKCB, PCSK2, MAP4K1, KCTD11, SPIB, ZNF366, SHPK, DGKE, EYA4, RALY, FMO5, PRPF40B, CAMTA2, SFMBT1, HPCA, SDK1, GOLGA2, EFTUD2, TMEM68, ERCC1, FBXO34, HEBP2, EMC4, SSU72,
CD8A, MYO9B, PHACTR1, RNF224, ZNF416, TBC1D7, PXMP2, ZNF710, CAP2, NCF2, ELL2, EMP2, P4HB, MOB3C, CDC26, PPIE, ZW10, CHGB, FAM131B, PIGK, SEC63, OVOS2P, SLC39A8, DNAAF6, USP31,
KIAA1217, ZDHHC2, SPHK2, PRKCA, LIN7B, BOLA1, NYAP2, FMR1, CLTC, ATL1, UCHL5, MYLK3, CABLES1, SQOR, IL1RAPL2, TPK1, CLEC4F, IGFBP6, PALM2AKAP2, PRR14, TMEM256, FSTL4, SORBS2, ORC6, TNFSF15,
HCFC2, KIAA1191, TMEM196, PPM1L

Low expression (583):
HIGD1A, PTGES3L, CD200R1, MOGAT1, MGMT, MSS51, CDKN1A, JARID2, GPX7, SHD, DPAGT1, NFIL3, ALPG, CYP3A7, JUNB, STPG4, PLEK2, MMP15, LILRB4, AMIGO2, GZMK, SLC25A41, BAIAP3, ASB10, MAPK3,
MKRN1, FHL1, UNG, RGS3, NR4A2, VAV1, CCDC106, ZNF778, NOTCH3, SSBP1, FOS, HLA-DQA1, MASP2, CLRN3, STYXL2, IL4, CLDN12, CYB561D2, SLC13A3, MFNG, SPATA22, MTR, IL17RC, JUN, PRRX2,
PCDHB1, SYTL3, TUBE1, SNX4, MFSD2A, SMPD2, KLK3, ANKRD10, RPUSD4, GABARAP, PRKN, GADD45G, FAM89B, POC1B, CCDC47, CD81, SLC39A12, KCND3, ARL14, SPARC, PELO, LHFPL3, SPRR3, NEK5, CDHR4,
SLC5A3, IMMP2L, OR1M1, TRIM56, SLC35B2, TEX11, RASA1, AIDA, TMEM14C, IZUMO3, FABP12, EXOC6, NAGLU, TAFA4, PIGT, TMEM176A, PPP2R2B, ODF2L, CACUL1, FAM184A, GPT2, MLC1, AWAT2, NDRG2, FREY1,
ABCC6, NAB2, ATP6V1C1, GNAT1, FCHSD2, IQCF5, FAM162B, GLRX2, VWCE, SEC61G, PCYT2, TSHB, USP9X, GLIPR2, RNASET2, KCNE3, PRKAG3, LEO1, SLC2A1, AQP4, TSPO, GHR, TUBB3, VPS35L, ACTR5,
MT-ND3, CMTM8, WDR31, ITGB5, MKI67, UBE3A, SLC2A4, FZD8, ZIC5, P2RY1, DMWD, SLC25A3, MAP3K20, SLC11A2, BET1, KLF2, INSL5, PLA2G1B, TULP4, HTR2C, FPGS, TMEM184B, PNKP, GALNT17, MTM1,
SBK3, MS4A3, UBQLNL, BSG, IL17RB, PLEKHB2, ODAD4, TRIM24, ANXA2, DAAM2, HDC, ASB6, ANO6, N4BP2, DPYSL3, ID3, APOBEC3B, CBLIF, ADGRV1, DGAT1, STAT3, SGMS1, FLNA, ADCY5, KIF2C,
CALHM4, PJVK, ARRDC1, OCSTAMP, PAPPA, AHCYL2, ARL10, TMBIM1, HUWE1, CDC73, DOCK6, NDN, CHORDC1, RAC3, TMEM106C, FGFR1, MYL12B, CEP41, CFL2, SLC5A11, VPS50, MEP1B, MMP2, ZCCHC7, UFC1,
FBXO36, PLXDC2, SHISAL1, SLC18A1, S100A16, CLEC14A, PADI2, PAK2, PDLIM2, CTNNB1, HBEGF, FBXO17, FBXL4, GLI3, BLOC1S4, LMX1B, MOB3B, BTG1, FTCD, CLDN4, RPS15A, PCBP3, UBE2L3, RNASE4, NAGA,
IL22RA1, MSX1, WDR35, CFAP107, SASS6, ELOF1, KIRREL2, PPP4C, POLR2M, CHD7, FCGR2A, TMEM253, DRG1, WNT2B, STX16, C2orf42, PLA2R1, SUV39H2, UCK1, LEP, PNMA8B, TBKBP1, PAIP2, FADS1, SKIDA1,
IFI44L, TSPAN8, PRMT2, KMT2A, CAMK2D, HSPB8, PLA2G12A, ZNF263, D2HGDH, PRR18, PDE1C, RAB32, VEGFD, SURF4, RPS16, HDAC11, GJA1, C1QL2, CDKN2C, CD74, PROP1, GPR22, LGALS3BP, SLC5A2, IL18RAP,
TIFA, APOOL, C19orf38, NOL7, TRIP4, SLC44A4, FAM170B, HGH1, ZCCHC12, DOCK11, KCTD4, MC3R, INO80D, PPP2R5D, SIRAL2, CRLF2, UTS2B, ISYNA1, NRSN2, TFPI, TNC, MAGEL2, SELENOV, PHLDB1, ATP6V0B,
ACTN2, CAPN9, GLRA3, MOGAT2, STYXL1, KRT81, ZNF267, CHCHD2, APEH, DPYSL5, COLEC11, VAT1L, GET1, SNTB1, TJP3, SNX20, TXNRD1, CLPTM1L, NICN1, PABPC4, GDPD4, HOPX, NNAT, THUMPD1, SERPING1,
PARVG, C2, UCP2, ZNF608, KCNA7, DECR1, CANX, SNAP47, CASTOR1, ZBTB20, TMPRSS6, SLCO3A1, TST, HDGF, UBALD1, NUP98, RIMKLB, HMGCS2, OR6S1, SCAMP5, KCNH8, CBX3, COL9A1, AAR2, TSC22D1,
SULT6B1, RAN, TMX1, ZNG1A, UQCRFS1, MUM1, RHOF, ZXDC, IL13RA1, ZKSCAN5, MROH7, NUBPL, GMPS, USP21, FAP, CALB2, CLPSL2, CDKL4, KCNK13, CHRM5, ST7, FRRS1, C1orf52, LRIG1, SHROOM4,
WDR6, PRSS42P, RFTN1, WSCD1, SAMD14, TLE5, DEF8, CCDC77, SCARB1, ODF4, COPG2, MCPH1, STAT1, BRD8, BCAN, SCAND1, CDS2, GLRA2, LY6G6D, ZNF622, ARHGAP36, RASSF1, CACNG5, SPACA1, ITIH3,
SQLE, TAS2R41, FSTL1, UROS, DRC11, ADCY3, RFX4, DNAJC19, SLC9B1, PLD2, CCR6, CTRC, HIBCH, LYZ, TEX55, OR11A1, CD69, KCNE4, ABAT, PTTG1IP, CREB3L1, CENPF, ATP11A, ZNF182, OAZ1,
ORC5, MTRFR, AXIN1, SRCAP, CXorf65, CYP26B1, ZNF627, BEX3, COX16, CDKAL1, WDR25, ATP1B2, SULT2B1, NKIRAS2, TPPP3, DNAJC9, DNAJC18, NDC1, SAMHD1, IGSF10, TRIM25, GRB10, NIPSNAP1, SOD3, AXL,
CLIC6, AKNA, EZR, MFSD6L, TPST1, VIL1, RCN2, TLE2, ATE1, SLC24A5, CD320, RLIG1, TMCC3, RGS16, ADHFE1, DHRS1, TRABD, MIMS1, BRWD1, CD247, SLAIN2, LIF, SPINT2, MTRR, RPAIN,
KLHL34, UBN2, VCL, SLC34A1, VPS51, RPS24, GJB6, PDK4, SEMA6D, APOC4, POFUT2, BLCAP, SLC25A24, SCARA5, DENND6A, TOB1, TBC1D9B, ALDH1A1, CR2, OR1I1, CYTH4, DCLK2, SLC12A8, C1QB, SRGAP1,
VDAC3, LYPD1, FAM76B, GLP1R, SFRP2, ASCL1, TESPA1, MTSS2, AK8, CMBL, OR10W1, CDC16, BLTP2, TMEM163, DCN, NDRG1, CFAP161, HS6ST2, SEBOX, MICALL2, ECE2, NHSL1, LRRC3C, UBD, WSB1,
IL21, EFEMP2, HEPACAM2, POU4F3, NSD2, IGSF3, DONSON, TM9SF4, FAM114A2, KIAA1328, FASTK, MTERF3, CRTC3, RBM14, RPS7, ZNF217, PDGFRA, RARRES2, UMOD, HORMAD1, ATP11C, MXRA8, HDAC6, NR4A3, HOOK3,
STRA13, RBM6, SLC26A5, UMPS, IGF2, EMP1, PARD6G, ADAP2, MAP3K4, P4HTM, VIM, ZSCAN10, PGRMC1, CST3, TMEM80, PNOC, PKIG, HMGA1, TNFSF4, ALDH1L1, NDUFAF8, KIAA0040, GPRC5B, RWDD2B, AMN,
CELF4, RPN2, OR2T1, AGTR2, TDRD3, GPR63, UBE2G2, CLMN
